Organism: Homo sapiens
Source: Probes & Drugs

Targets (6):
- DYRK1A (dual specificity tyrosine phosphorylation regulated kinase 1A): inhibitor; biochemical pActivity 5.71
- MAPK10 (mitogen-activated protein kinase 10): inhibitor; biochemical pActivity 6.4
- MAPK11 (mitogen-activated protein kinase 11): inhibitor; biochemical pActivity 6.23
- MAPK14 (mitogen-activated protein kinase 14): inhibitor; biochemical pActivity 7.97
- MAPK8 (mitogen-activated protein kinase 8): biochemical pActivity 6.96
- MAPK9 (mitogen-activated protein kinase 9): inhibitor; biochemical pActivity 6.34

Compound: RO5043312-000
